Gene list: BIOCARTA_TNFR2_PATHWAY
Species: Homo sapiens
Database: MSigDB 2026.2.Hs, BioCarta pathways
Description: TNFR2 Signaling Pathway. TNFR2 is the receptor for the 171 amino acid 19 kD TNF(beta) (a.k.a. lymphotoxin). TNF(beta) is produced by activated lymphocytes and can be cytotoxic to many tumor and other cells. In neutrophils, endothelial cells and osteoclasts TNF(beta) can lead to activation while in many other cell types it can lead to increased expression of MHC and adhesion molecules.

Members (17):
CHUK, DUSP1, ELP1, IKBKB, IKBKG, MAP3K1, MAP3K14, NFKB1, NFKBIA, RELA, RIPK1, TANK, TNFAIP3, TNFRSF1B, TRAF1, TRAF2, TRAF3
